ISOC1
Homo sapiens, miEAA, miRTarBase mature

microRNAs (17):
- hsa-miR-302d-5p
- hsa-miR-5582-3p
- hsa-miR-20a-5p
- hsa-miR-548ah-5p
- hsa-miR-652-3p
- hsa-miR-106b-5p
- hsa-miR-526b-3p
- hsa-miR-519d-3p
- hsa-miR-3609
- hsa-miR-302b-5p
- hsa-miR-1250-3p
- hsa-miR-17-5p
- hsa-miR-93-5p
- hsa-miR-20b-5p
- hsa-miR-4796-3p
- hsa-miR-106a-5p
- hsa-miR-3658
